Organism: Homo sapiens
Source: Enrichr library BioPlex 2017
Set type: proteins that physically interact with the named protein or belong to its complex
Resource: http://bioplex.hms.harvard.edu/

Genes (32):
SNRPF, SNRPN, SNRPD1, SART1, PRPF31, DDX23, TUT1, SNRPE, RBM42, NAA38, SNRPD2, SNRPB, SNRNP27, LSM4, CENATAC, PRPF4, PRPF6, SART3, TMOD3, SNU13, MEPCE, FBXO11, ZGPAT, TXNL4A, LSM5,
LSM3, SNRNP200, SNRPG, AKAP7, SNRNP40, LSM6, LSM2

Set: PRPF3
